Organism: Candida albicans SC5314
Source: Gene Ontology annotations
Aspect: biological process
Evidence codes: IEA electronic annotation

Genes annotated directly (1):
- CAALFM_C200870WA (uncharacterized protein): acts upstream of or within, IEA

GO term: regulation of receptor recycling
Any process that modulates the frequency, rate, or extent of receptor recycling.
Identifier: GO:0001919
Parent terms: is a regulation of signaling; is a regulation of macromolecule metabolic process
Regulates: regulates receptor recycling
